# glucose-6-phosphate transport

Organism: Pseudomonas aeruginosa PAO1
Source: Gene Ontology annotations
Aspect: biological process
Evidence codes: IBA biological aspect of ancestor

The directed movement of glucose-6-phosphate into, out of or within a cell, or between cells, by means of some agent such as a transporter or pore. Glucose-6-phosphate is a monophosphorylated derivative of glucose with the phosphate group attached to C-6.

Genes annotated directly (1):
- glpT (sn-glycerol-3-phosphate transporter): involved in, IBA

Identifier: GO:0015760
Parent terms: is a hexose phosphate transport
